Organism: Drosophila melanogaster
Source: Alliance of Genome Resources disease annotations
Evidence codes: IEA electronic annotation

Associated genes (5):
- bib (big brain): implicated via orthology, IEA based on AQP4 (Hsa)
- Eglp1 (Entomoglyceroporin 1): implicated via orthology, IEA based on AQP4 (Hsa)
- Eglp4 (Entomoglyceroporin 4): implicated via orthology, IEA based on AQP4 (Hsa)
- Drip (drip): implicated via orthology, IEA based on AQP4 (Hsa)
- Eglp2 (Entomoglyceroporin 2): implicated via orthology, IEA based on AQP4 (Hsa)

Disease: megalencephalic leukoencephalopathy with subcortical cysts
A leukodystorphy characterized by infantile-onset macrocephaly, often with mild neurologic signs at presentation (such as mild motor delay), which worse with time, leading to poor ambulation, falls, ataxia, spasticity, increasing seizures and cognitive decline.
Identifier: DOID:0080315
Synonyms: infantile leukoencephalopathy and megalencephaly; leukoencephalopathy with swelling and a discrepantly mild course; leukoencephalopathy with swelling and cysts; LVM; megalencephalic leukodystrophy megalencephaly-cystic leukodystorphy syndrome; megalencephaly-cystic leukodystrophy
Parent terms: is a leukodystrophy; is a Cysts; is a Hereditary Central Nervous System Demyelinating Diseases
